Disease: primary ovarian insufficiency 7
Species: Danio rerio
Database: Alliance of Genome Resources disease annotations
Description: A primary ovarian insufficiency that has material basis in heterozygous mutation in the NR5A1 gene on chromosome 9q33.
Identifier: DOID:0080864
Synonyms: POF7; premature ovarian failure 7
Parent terms: is a autosomal dominant disease; is a primary ovarian insufficiency
Evidence codes: IEA electronic annotation

Associated genes (2):
- nr5a1b (nuclear receptor subfamily 5, group A, member 1b): implicated via orthology, IEA based on NR5A1 (Hsa)
- nr5a1a (nuclear receptor subfamily 5, group A, member 1a): implicated via orthology, IEA based on NR5A1 (Hsa)
